Pathway: Chondrodysplasia Punctata II, X-Linked Dominant (CDPX2)
Species: Homo sapiens
Database: SMPDB, Enrichment Map gene sets
Identifier: SMP0000388

Genes (21):
ACAT2, CYP51A1, DHCR24, EBP, FDFT1, FDPS, GGPS1, HMGCR, HSD17B7, IDI1, LIPA, LSS, MSMO1, MVD, MVK, NSDHL, PMVK, SC5D, SOAT1, SQLE, TM7SF2
